Gene set: Nuclear pore inner ring
Species: Homo sapiens
Database: Enrichr library Jensen COMPARTMENTS
Set type: proteins located in a subcellular compartment
Resource: http://compartments.jensenlab.org/

Genes (25):
- SUPT4H1 (SPT4 homolog, DSIF elongation factor subunit)
- DEFA1 (defensin alpha 1)
- NUP160 (nucleoporin 160)
- NAB2 (NGFI-A binding protein 2)
- GLE1 (GLE1 RNA export mediator)
- BRCA1 (BRCA1 DNA repair associated)
- SEC13 (SEC13 homolog, nuclear pore and COPII component)
- SH2D3A (SH2 domain containing 3A)
- NUP93 (nucleoporin 93)
- CDK9 (cyclin dependent kinase 9)
- CDK1 (cyclin dependent kinase 1)
- CDC14A (cell division cycle 14A)
- DEFA3 (defensin alpha 3)
- DEFA1B (defensin alpha 1B)
- ATR (ATR checkpoint kinase)
- NUP188 (nucleoporin 188)
- CDC6 (cell division cycle 6)
- SUPT5H (SPT5 homolog, DSIF elongation factor subunit)
- NUP133 (nucleoporin 133)
- PHGDH (phosphoglycerate dehydrogenase)
- NUP155 (nucleoporin 155)
- ABCC3 (ATP binding cassette subfamily C member 3)
- POLR2A (RNA polymerase II subunit A)
- NUP35 (nucleoporin 35)
- TRAPPC3 (trafficking protein particle complex subunit 3)
